Organism: Mus musculus
Source: Alliance of Genome Resources disease annotations
Evidence codes: IEA electronic annotation; TAS traceable author statement

Associated genes (4):
- Pparg (peroxisome proliferator activated receptor gamma): marker via orthology, IEA based on Pparg (Rno)
- Pomc (pro-opiomelanocortin-alpha): implicated via orthology, IEA based on pomca (Dre)
- Il6st (interleukin 6 signal transducer): implicated via orthology, IEA based on IL6ST (Hsa)
- Prl3c1 (prolactin family 3, subfamily c, member 1): implicated, TAS (Prl3c1<tm1(KOMP)Vlcg>) PMID:28576872

Further genes annotated to more specific terms (3):
H6pd Hsd11b1 Wnt4

Disease: hyperandrogenism
A condition caused by the excessive secretion of ANDROGENS from the ADRENAL CORTEX; the OVARIES; or the TESTES. The clinical significance in males is negligible. In women, the common manifestations are HIRSUTISM and VIRILISM as seen in patients with POLYCYSTIC OVARY SYNDROME and ADRENOCORTICAL HYPERFUNCTION.
Identifier: DOID:11613
Synonyms: hyperandrogenization syndrome
Parent terms: is a disorder of sexual development; is a Adrenogenital Syndrome; is a 46, XX Disorders of Sex Development
Child terms with annotated genes: cortisone reductase deficiency (2); Mullerian aplasia and hyperandrogenism (1)
